# mRNA transport (GO:0051028)

Organism: Caenorhabditis elegans
Source: WormEnrichr library GO Biological Process 2018
Set type: genes annotated to a Gene Ontology biological process

Genes (9):
- cdl-1 (Histone RNA hairpin-binding protein)
- ncbp-1 (Nuclear cap-binding protein subunit 1)
- npp-10 (Nuclear pore complex protein Nup98)
- npp-2 (Nuclear pore complex protein Nup85)
- npp-5 (Nuclear pore complex protein 5)
- thoc-1 (Death domain-containing protein)
- thoc-2 (THO complex subunit 2)
- thoc-3 (WD_REPEATS_REGION domain-containing protein)
- thoc-5 (THO complex subunit 5)
